SRSF10 (Homo sapiens): relations recorded in curated interaction databases

SRSF10 interacts with AGO1 (IntAct) [PMID 17932509]; ALDH1A3 (BioGRID) [PMID 34316707]; ANLN (BioGRID) [PMID 31586073]; APOBEC3D (IntAct/BioGRID) [PMID 28514442, 33961781]; ATF1 (BioGRID) [PMID 10779324]; AURKA (BioGRID) [PMID 32989298]; B3GNT2 (BioGRID) [PMID 33961781]; B9D2 (IntAct/BioGRID) [PMID 26638075]; BARD1 (BioGRID) [PMID 22990118]; BCAS2 (BioGRID) [PMID 22939629]; BIRC3 (BioGRID) [PMID 30948266]; BMI1 (IntAct) [PMID 34316702]; BRD2 (BioGRID) [PMID 34316707]; BTRC (BioGRID) [PMID 36199071]; BZW1 (BioGRID) [PMID 35831314]; CAD (BioGRID) [PMID 34316707]; CALM1 (BioGRID) [PMID 34316707]; CALM2 (BioGRID) [PMID 34316707]; CALM3 (BioGRID) [PMID 34316707]; CAND1 (IntAct/BioGRID) [PMID 21145461]; CBLL2 (IntAct/BioGRID) [PMID 26186194, 28514442, 33961781]; CCT3 (BioGRID) [PMID 34316707]; CEP164 (IntAct/BioGRID) [PMID 26638075]; CEP192 (IntAct) [PMID 35709258]; CHCHD1 (BioGRID) [PMID 32877691].
SRSF10 interacts with CHMP4B (BioGRID) [PMID 31586073]; CHMP4C (BioGRID) [PMID 31586073]; CIT (BioGRID) [PMID 31586073]; CLK1 (IntAct/BioGRID) [PMID 32296183, 34316707]; CLK2 (IntAct/BioGRID) [PMID 28514442, 33961781, 34316707]; CLK3 (IntAct/BioGRID) [PMID 28514442, 32296183, 33961781]; CLK4 (BioGRID) [PMID 34316707]; CPSF6 (BioGRID) [PMID 35271311]; CSNK2A1 (IntAct/BioGRID) [PMID 22113938]; CUL4B (BioGRID) [PMID 28225217]; CUL7 (BioGRID) [PMID 24711643]; DAPK1 (IntAct/BioGRID) [PMID 29513927]; DCAF4 (BioGRID) [PMID 37689310]; DDRGK1 (BioGRID) [PMID 32807901]; DDX23 (BioGRID) [PMID 34079125]; DDX41 (IntAct) [PMID 25920683]; DHX15 (BioGRID) [PMID 22939629]; DKC1 (BioGRID) [PMID 34316707]; DNTTIP2 (BioGRID) [PMID 34316707]; DOT1L (BioGRID) [PMID 35850772]; DSG4 (BioGRID) [PMID 33961781]; DUSP14 (BioGRID) [PMID 33961781]; DYRK1A (BioGRID) [PMID 34316707]; DYRK2 (IntAct/BioGRID) [PMID 32707033]; EED (BioGRID) [PMID 24457600].
SRSF10 interacts with EEF1G (BioGRID) [PMID 34316707]; EEF2 (BioGRID) [PMID 34316707]; EIF4A1 (BioGRID) [PMID 34316707]; EIF4A3 (IntAct/BioGRID) [PMID 22939629, 23084401]; ELAVL2 (IntAct/BioGRID) [PMID 28514442]; EPB41L2 (BioGRID) [PMID 33961781]; EPRS1 (BioGRID) [PMID 22939629]; ESR1 (IntAct/BioGRID) [PMID 31527615]; EXOSC8 (BioGRID) [PMID 34133714]; EZH2 (BioGRID) [PMID 24457600]; FASN (BioGRID) [PMID 34316707]; FBXO7 (BioGRID) [PMID 27503909]; FBXW7 (BioGRID) [PMID 33658012]; FGFR2 (IntAct/BioGRID) [PMID 35384245]; FOXA1 (BioGRID) [PMID 30572598]; FUS (IntAct/BioGRID/HPRD) [PMID 9774382, 10779324]; FYN (BioGRID) [PMID 33961781]; FZR1 (BioGRID) [PMID 33306668]; GABARAP (IntAct) [PMID 20562859]; GABARAPL2 (IntAct) [PMID 20562859]; GAPDH (BioGRID) [PMID 34316707]; GRB2 (IntAct) [PMID 12577067]; GSPT2 (BioGRID) [PMID 33961781]; H1-4 (BioGRID) [PMID 33961781]; H1-6 (IntAct/BioGRID) [PMID 24981860].
SRSF10 interacts with H4C1 (BioGRID) [PMID 30804502]; H4C11 (BioGRID) [PMID 30804502]; H4C12 (BioGRID) [PMID 30804502]; H4C13 (BioGRID) [PMID 30804502]; H4C14 (BioGRID) [PMID 30804502]; H4C15 (BioGRID) [PMID 30804502]; H4C16 (BioGRID) [PMID 30804502]; H4C2 (BioGRID) [PMID 30804502]; H4C3 (BioGRID) [PMID 30804502]; H4C4 (BioGRID) [PMID 30804502]; H4C5 (BioGRID) [PMID 30804502]; H4C6 (BioGRID) [PMID 30804502]; H4C8 (BioGRID) [PMID 30804502]; H4C9 (BioGRID) [PMID 30804502]; HDAC2 (BioGRID) [PMID 35831314]; HDLBP (BioGRID) [PMID 36244648]; HECW2 (BioGRID) [PMID 24163370]; HEPHL1 (BioGRID) [PMID 33961781]; HMGB1 (IntAct/BioGRID) [PMID 29721183]; HNRNPA1 (BioGRID) [PMID 34079125, 34316707]; HNRNPA2B1 (BioGRID) [PMID 34316707]; HNRNPCL1 (BioGRID) [PMID 33961781]; HNRNPD (IntAct/BioGRID) [PMID 26496610]; HNRNPK (BioGRID) [PMID 34133714]; HOXA3 (BioGRID) [PMID 34316707].
SRSF10 interacts with HSCB (IntAct/BioGRID) [PMID 28380382]; HSP90AA1 (BioGRID) [PMID 34316707]; HSP90AB1 (BioGRID) [PMID 34316707]; HSPA1A (BioGRID) [PMID 32687490]; HSPA1B (BioGRID) [PMID 32687490]; HSPA7 (BioGRID) [PMID 32687490]; HSPB1 (BioGRID) [PMID 34316707]; IK (BioGRID) [PMID 22939629]; ILF2 (BioGRID) [PMID 33961781]; IQGAP1 (BioGRID) [PMID 27684187]; JUN (IntAct) [PMID 25609649]; KIF14 (BioGRID) [PMID 31586073]; KIF20A (BioGRID) [PMID 31586073]; KIF23 (BioGRID) [PMID 31586073]; KPNA2 (BioGRID) [PMID 35831314]; LARP4B (BioGRID) [PMID 33961781]; LIN28A (IntAct/BioGRID) [PMID 33961781, 34816099]; LRRC15 (BioGRID) [PMID 33961781]; LUC7L (IntAct/BioGRID) [PMID 26186194, 28514442]; LUC7L2 (IntAct/BioGRID) [PMID 26186194, 28514442, 33961781]; LUZP4 (BioGRID) [PMID 25662211]; MAGOH (IntAct/BioGRID) [PMID 23084401]; MAP1LC3A (IntAct) [PMID 20562859]; MCM2 (BioGRID) [PMID 34316707]; MCM5 (BioGRID) [PMID 34316707].
SRSF10 interacts with MCM7 (BioGRID) [PMID 34316707]; MEN1 (BioGRID) [PMID 35850772]; METTL14 (IntAct/BioGRID) [PMID 29507755]; MPHOSPH6 (BioGRID) [PMID 34316707]; MPP1 (IntAct/BioGRID) [PMID 26871637]; MRPL13 (BioGRID) [PMID 34316707]; MRPL15 (BioGRID) [PMID 24981860, 34316707]; MRPL18 (BioGRID) [PMID 24981860]; MRPL19 (BioGRID) [PMID 24981860]; MRPL27 (BioGRID) [PMID 24981860]; MRPL28 (BioGRID) [PMID 24981860]; MRPL38 (BioGRID) [PMID 24981860]; MRPL39 (BioGRID) [PMID 24981860, 34316707]; MRPL4 (BioGRID) [PMID 24981860]; MRPL44 (BioGRID) [PMID 24981860]; MRPL50 (BioGRID) [PMID 24981860]; MSH2 (BioGRID) [PMID 22939629]; MTERF3 (BioGRID) [PMID 32877691]; MTRFR (BioGRID) [PMID 32877691]; MYC (BioGRID) [PMID 29467282, 35013218, 36424410]; MYCN (BioGRID) [PMID 35013218]; MYH14 (BioGRID) [PMID 34316707]; MYH9 (BioGRID) [PMID 34316707]; MYL12A (BioGRID) [PMID 34316707]; MYO6 (BioGRID) [PMID 34316707].
SRSF10 interacts with MZT1 (IntAct/BioGRID) [PMID 26496610]; NCBP3 (IntAct) [PMID 32960270]; NCSTN (BioGRID) [PMID 22939629]; NDN (BioGRID) [PMID 32529326]; NFIA (BioGRID) [PMID 22939629]; NFKBIL1 (BioGRID) [PMID 33961781]; NHP2 (BioGRID) [PMID 24981860]; NKAPD1 (IntAct/BioGRID) [PMID 28514442, 33961781]; NKX2-1 (BioGRID) [PMID 28192407]; NMRAL1 (BioGRID) [PMID 31796584]; NR2C2 (BioGRID) [PMID 30463901]; NTRK1 (BioGRID) [PMID 25921289]; NUDCD1 (IntAct) [PMID 29021621]; NUP37 (IntAct/BioGRID) [PMID 24981860]; NUP42 (BioGRID) [PMID 33961781]; NUP43 (BioGRID) [PMID 37689310]; NUPR1 (BioGRID) [PMID 32780723]; OBSL1 (BioGRID) [PMID 24711643]; ODF2 (IntAct) [PMID 35709258]; PABPC1 (BioGRID) [PMID 34316707]; PABPC5 (BioGRID) [PMID 33961781]; PAIP1 (BioGRID) [PMID 33961781]; PARP1 (BioGRID) [PMID 34316707]; PAXIP1 (BioGRID) [PMID 22990118]; PCBP2 (BioGRID) [PMID 34316707].
SRSF10 interacts with PDE6H (BioGRID) [PMID 34316707]; PHB1 (BioGRID) [PMID 27025967]; PHGDH (BioGRID) [PMID 22939629]; PIAS1 (BioGRID) [PMID 34537242]; PNN (IntAct/BioGRID) [PMID 28514442, 33961781]; PPP1CC (BioGRID) [PMID 30344098]; PRC1 (BioGRID) [PMID 31586073]; PRKAR2A (BioGRID) [PMID 35831314]; PRKDC (BioGRID) [PMID 22939629, 34316707]; PRPF40A (BioGRID) [PMID 34316707]; PSMC1 (BioGRID) [PMID 35831314]; PTPN11 (IntAct/BioGRID) [PMID 27229929]; PUF60 (BioGRID) [PMID 33961781]; PURG (BioGRID) [PMID 33961781]; PYHIN1 (BioGRID) [PMID 28077445]; RAF1 (BioGRID) [PMID 36244648]; RAN (BioGRID) [PMID 34316707]; RB1CC1 (BioGRID) [PMID 34226595]; RBM12B (BioGRID) [PMID 34316707]; RBM14 (BioGRID) [PMID 22939629]; RBM25 (BioGRID) [PMID 34316707]; RBM39 (BioGRID) [PMID 28302793]; RBMS2 (BioGRID) [PMID 33961781]; RBMX (BioGRID) [PMID 24981860]; RBX1 (BioGRID) [PMID 30349055].
SRSF10 interacts with RC3H1 (BioGRID) [PMID 30209976]; RC3H2 (BioGRID) [PMID 30209976]; RECQL4 (BioGRID) [PMID 29229926]; RNF2 (BioGRID) [PMID 24457600]; RNF31 (BioGRID) [PMID 27545878]; RNPS1 (IntAct/BioGRID) [PMID 32296183, 33961781]; RPL19 (BioGRID) [PMID 33961781]; RPL26 (BioGRID) [PMID 34316707]; RPL6 (BioGRID) [PMID 26186194]; RPSA (BioGRID) [PMID 26186194, 33961781, 34316707]; RRP1B (IntAct) [PMID 20926688]; S100A9 (IntAct/BioGRID) [PMID 22939629, 28152021]; SAP18 (BioGRID) [PMID 22939629, 33961781]; SELENBP1 (BioGRID) [PMID 33961781]; SEPTIN2 (BioGRID) [PMID 22939629]; SFN (IntAct/BioGRID) [PMID 15778465, 36931259]; SGTB (IntAct/BioGRID) [PMID 26496610]; SH3KBP1 (BioGRID) [PMID 33961781]; SLAIN2 (IntAct/BioGRID) [PMID 26496610]; SMU1 (BioGRID) [PMID 22939629]; SNIP1 (IntAct/BioGRID) [PMID 26186194, 28514442, 33961781]; SNRNP40 (BioGRID) [PMID 37689310]; SNRNP70 (BIND/IntAct/BioGRID/HPRD) [PMID 14765198, 28514442, 29802200, 33961781]; SNRPA (BioGRID) [PMID 35271311]; SNRPC (BioGRID) [PMID 33961781].
SRSF10 interacts with SNU13 (BioGRID) [PMID 22939629]; SNX27 (BioGRID) [PMID 34315543]; SREK1 (IntAct/BioGRID/HPRD) [PMID 14559993, 26186194, 28514442, 33961781]; SRPK1 (IntAct/BioGRID) [PMID 23602568, 34316707]; SRPK2 (IntAct/BioGRID) [PMID 23602568, 32707033, 33961781]; SRRT (BioGRID) [PMID 34316707]; SRSF1 (IntAct/BioGRID) [PMID 22365833, 33961781]; SRSF11 (BioGRID) [PMID 33961781]; SRSF12 (BioGRID) [PMID 33961781]; SRSF3 (BioGRID) [PMID 33961781]; SRSF4 (IntAct/BioGRID) [PMID 22365833]; SRSF5 (BioGRID) [PMID 33961781]; SRSF6 (BioGRID) [PMID 22939629, 33961781]; SRSF7 (BioGRID) [PMID 33961781]; SRSF9 (BioGRID) [PMID 24981860]; STAU1 (BioGRID) [PMID 23125841]; STIP1 (BioGRID) [PMID 33239621]; SUN2 (BioGRID) [PMID 34133714]; SUZ12 (BioGRID) [PMID 24457600]; SYCE1L (BioGRID) [PMID 32296183]; TBCK (IntAct/BioGRID) [PMID 32707033]; TBRG4 (BioGRID) [PMID 32877691]; TCERG1 (BioGRID) [PMID 22939629]; TCOF1 (BioGRID) [PMID 22939629]; THOC6 (BioGRID) [PMID 22939629].
SRSF10 interacts with TIPARP (BioGRID) [PMID 35439318]; TJP1 (BioGRID) [PMID 35831314]; TOP2A (BioGRID) [PMID 34316707]; TRA2A (BIND/IntAct/BioGRID/HPRD) [PMID 14765198, 22939629, 24981860, 26186194, 28514442, 33961781]; TRA2B (IntAct/BioGRID) [PMID 22365833, 24981860]; TRIM28 (BioGRID) [PMID 34316707]; TRIM31 (BioGRID) [PMID 34650049]; TRIM55 (BioGRID) [PMID 22939629]; TRIM67 (BioGRID) [PMID 36215168]; TRMT112 (BioGRID) [PMID 22939629]; TRUB2 (BioGRID) [PMID 32877691]; TUBGCP2 (IntAct/BioGRID) [PMID 26496610]; U2AF2 (IntAct/BioGRID) [PMID 26641092, 28514442, 33961781]; UBR5 (BioGRID) [PMID 31365120]; UFL1 (BioGRID) [PMID 32807901]; USP39 (BioGRID) [PMID 22939629]; UTP14A (BioGRID) [PMID 22939629]; VASN (BioGRID) [PMID 22939629]; VTN (BioGRID) [PMID 22939629]; WDR5 (BioGRID) [PMID 33022573]; WWOX (BioGRID) [PMID 24550385]; WWP2 (BioGRID) [PMID 31048545]; YWHAB (IntAct/BioGRID/HPRD) [PMID 15324660, 36931259]; YWHAE (IntAct/BioGRID) [PMID 31980649, 36931259]; YWHAG (IntAct/BioGRID/HPRD) [PMID 15324660, 17353931, 28514442, 33961781, 36931259].
SRSF10 interacts with YWHAH (IntAct/BioGRID) [PMID 28514442, 33961781, 36931259]; YWHAQ (IntAct/BioGRID) [PMID 17353931]; YWHAZ (BioGRID) [PMID 34316707]; ZBTB2 (BioGRID) [PMID 33301849]; ZC3H11A (BioGRID) [PMID 33961781]; ZC3H18 (IntAct/BioGRID) [PMID 28514442, 29298432, 33961781]; ZMYND11 (BioGRID) [PMID 25263594]; ZNF514 (IntAct/BioGRID) [PMID 24981860]; ZNF687 (BioGRID) [PMID 22939629]; ZRANB1 (BioGRID) [PMID 35944360].